Organism: Homo sapiens
Source: MSigDB 2026.2.Hs, GO biological process

Members (14):
- ARG1 (arginase 1)
- BTN2A2 (butyrophilin subfamily 2 member A2)
- CD274 (CD274 molecule)
- CRTAM (cytotoxic and regulatory T cell molecule)
- FOXP3 (forkhead box P3)
- LAPTM5 (lysosomal protein transmembrane 5)
- LGALS9 (galectin 9)
- LILRB4 (leukocyte immunoglobulin like receptor B4)
- MIR181C (microRNA 181c)
- PDCD1LG2 (programmed cell death 1 ligand 2)
- PRKAR1A (protein kinase cAMP-dependent type I regulatory subunit alpha)
- PRNP (prion protein (Kanno blood group))
- RC3H1 (ring finger and CCCH-type domains 1)
- SCRIB (scribble planar cell polarity protein)

Set: GOBP_NEGATIVE_REGULATION_OF_ACTIVATED_T_CELL_PROLIFERATION
negative regulation of activated T cell proliferation
Exact source: GO:0046007
